# protein auto-ADP-ribosylation

Organism: Homo sapiens
Source: Harmonizome dataset GO Biological Process Annotations 2025
Set type: biological process
Association: gene-biological process associations from curated gene annotations
Measurement: association by literature curation

The ADP-ribosylation by a protein of one or more of its own amino acid residues, or residues on an identical protein. (Gene Ontology, GO_0070213)

Genes (11):
PARP1, PARP10, PARP3, PARP11, PARP8, PARP6, PARP2, PARP12, TNKS2, PARP16, TNKS

Link: http://amigo.geneontology.org/amigo/term/GO:0070213
